Gene set: pccb
Organism: Homo sapiens
Source: Harmonizome dataset GeneRIF Biological Term Annotations
Set type: biological term
Association: gene-biological term associations from literature-supported statements describing functions of genes
Measurement: association by literature curation
propionyl CoA carboxylase, beta polypeptide. The protein encoded by this gene is a subunit of the propionyl-CoA carboxylase (PCC) enzyme, which is involved in the catabolism of propionyl-CoA. PCC is a mitochondrial enzyme that probably acts as a dodecamer of six alpha subunits and six beta subunits. This gene encodes the beta subunit of PCC. Defects in this gene are a cause of propionic acidemia type II (PA-2). Multiple transcript variants encoding different isoforms have been found for this gene.[provided by RefSeq, May 2010] (NCBI Entrez Gene Database, 5096)

Genes (2):
- PCCB (propionyl-CoA carboxylase subunit beta)
- PCCA (propionyl-CoA carboxylase subunit alpha)
